M14.17 Gene transcription
Homo sapiens, BloodGen3 blood transcription modules

Module aggregate: A2
Method: co-expression across 16 blood transcriptome conditions

Genes (26):
CWF19L2 SLC30A9 ETFDH TNRC6A ABHD17B CHM RASSF1 NAXD ZNF419 TSLIG3A ORC3 CSNK2A2 HIBCH EXOSC10 KBTBD8 SNX5 CABIN1 PSMA2 PRKX TWSG1 KLHL42 SDF4 GTF3C3 IQCB1 POLG
AEN
